GO term: response to hydroperoxide
Species: Canis lupus familiaris
Database: Gene Ontology annotations
Description: Any process that results in a change in state or activity of a cell or an organism (in terms of movement, secretion, enzyme production, gene expression, etc.) as a result of a hydroperoxide stimulus. Hydroperoxides are monosubstitution products of hydrogen peroxide, HOOH.
Identifier: GO:0033194
Parent terms: is a response to oxidative stress; is a response to oxygen-containing compound
Child terms with annotated genes: response to lipid hydroperoxide (2); cellular response to hydroperoxide (3)
Aspect: biological process
Evidence codes: IEA electronic annotation

Genes annotated directly (2):
- RNF112 (ring finger protein 112): involved in, IEA
- XRCC1 (X-ray repair cross complementing 1): involved in, IEA

Further genes annotated to more specific terms (4):
APOA4 CD36 MGST1 PRKCD
